LHX3 (LIM homeobox 3)
Homo sapiens, ChEA3 tissue library, adipose

Content: genes co-expressed with the factor in samples of this tissue

Co-expressed genes (300):
ARL2BPP10, BNIP3P6, TRIM15, RP11-466P24.5, SMIM11P1, NTAN1P3, RPL12P40, AC024162.2, NPPB, RP11-146F11.2, RP11-197P3.1, RP1-172N19.4, CTD-2377D24.2, KRT18P23, ATP5MFP1, TMEM270, CTB-113I20.1, RP11-97O12.3, RP11-123J14.4, CCL3L1, DYNLL1P7, ENO1P2, KB-1042C11.1, RPL35P8, RAD23BP3,
RPL35AP21, HMSD, FIMP1, HOXD10, AF013593.1, RP11-248C1.4, RP11-57B24.1, GPR87, CD70, CCL7, RNASEH1P1, RP5-1174J21.2, TRBV20OR9-2, CAB39P1, TNFSF18, RP11-478B9.3, CCDC63, BTG4, CAPSL, ELOVL2, AC009133.22, RP5-860F19.8, RP1-89D4.1, SLC17A2, C1QL2,
PIANP, HOXD11, SYT10, THAP5P1, HMX2, CCDC187, GBX2, RP11-1113L8.2, RP4-799P18.5, RPL17P44, RP11-121C6.4, CFAP144P2, RPL13AP20, CTD-2116N17.1, RP11-212D19.4, KRT8P32, ZNF849P, TEX13B, UBE2T, RP11-296L22.7, ZAR1, CTF2P, ASF1B, CFAP95, TAF7L,
NIPAL4, RPL35AP23, ANKRD2, KLF17P2, RP11-558O12.1, NUSAP1, USP17L10, RP11-568J23.1, ATAD2, DTL, NKX2-5, ENO2, PTTG1, MYL6P1, OFD1P10Y, TNFSF4, PCMTD1P1, AC006011.4, PRSS56, PXT1, OR12D3, MLNR, RP11-529A4.4, RP11-760D2.7, UBE2D3P4,
RP11-609L23.2, PRAMEF4, CENPU, CDT1, AC010878.3, PRDX2P2, HS3ST6, IGKV3D-25, RP11-344L13.1, RP5-965K10.3, FAM201B, DUX4L25, LHFPL1, RP11-358N4.3, SF3A3P2, FAM169A, DEPDC1, RP1-138B7.6, CTC-451A6.5, CTD-2561J22.3, RP11-5P18.10, RP11-59K5.1, IL12A, RP11-369K17.2, GS1-410F4.5,
CDC6, OR9G1, C1QBPP1, RP11-453D16.1, AC009274.6, REXO1L10P, RP11-730A19.7, OR4A12P, CTC-455F18.3, SPPL2C, TMEM217, RP11-302K17.3, MICB, ACTG1P16, RP11-111G20.3, GAPDH, CKS1BP3, AC171558.2, DUX4L45, CTD-2576D5.3, MCM2, C7orf57, CTD-2057J6.1, KHDC1L, E2F1,
OR10G8, RP11-588L15.1, STMN1, PDYN, RP11-341A11.3, RP11-200A13.3, CDC37P1, OR4N5, RP11-216P16.4, RP11-578F21.4, AC007253.1, OR5D13, SLC2AXP1, CKAP2L, RP11-321E2.9, TYMS, FYTTD1P1, RP11-598D12.1, RP11-498M14.1, GH2, SNRPFP4, OR5M2P, PRAMEF29P, KCTD10P1, SUMO2P5,
OR7H1P, RPL36AP55, OR5D15P, QPRT, RP11-112N23.1, CTD-2014N11.1, FGFR3P6, CDC25A, SUSD3, SERPINA2, AL022397.1, LPAR4, MICC, OR2BH1P, RP11-710E1.1, IFNWP15, OR4R3P, OR4A15, AC013467.1, CKAP2, MAGEB1, MCM4, NATP, OR4C49P, GS1-388B5.6,
RP11-503I22.2, BECN1P2, CENPS-CORT, COX7A2P1, IRX1P1, RP11-18O11.1, MELK, ZNF519P1, OR4C7P, RPL31P50, RP11-10G15.4, AC003682.17, SLC35E1P1, WDHD1, TH, TMEM248P1, RP11-557C9.1, IGKV2-4, SMC4, RP11-580J4.1, RP11-440D17.1, OR4K16P, OR10R1P, KLRG2, PIGCP2,
RAD54L, GPR3, AKR1B1P2, NDFIP1P1, LIN28AP2, RP3-422G23.4, MYBL2, FGFR3P5, RIBC2, HTR5A, RARRES2P7, RP11-433A19.2, POM121L12, PGBD4P4, SLC25A6P1, RACK1, RP11-72M10.7, CDRT15P2, AC013269.5, RRM2, TUBA4B, ISCA1P3, OR51T1, LAMA1, RP11-559N14.6,
RP11-681L4.1, AC004006.2, IFNL4P1, GPR32P1, HAUS8P1, MROH4P, AC073135.4, GRAMD4P2, SNRPCP20, DUX4L33, OR4C2P, OR8F1P, CTD-2005D20.1, OR5H5P, SRD5A3P1, SMIM45, SMIM21, RP11-166J5.1, C2orf69P3, GAPDHP19, SALL3, AC009237.6, RP11-158C21.3, RP11-224P11.1, C1QL1P1,
TRAV31, MYCLP1, RP3-393B19.1, VN1R69P, SMARCE1P7, NPAP1P7, ABHD17AP8, OR4A46P, COX5BP8, OR10U1P, RP11-643N23.1, HMMR, KIF23, OR52Y1P, KRT37, CETN1, RP11-476I15.6, AC018892.3, RP11-228G3.1, RP11-504E21.1, OR10G9, RP11-294C11.8, OR10J9P, AGGF1P10, OR5AW1P
